Organism: Saccharomyces cerevisiae S288C
Source: Gene Ontology annotations
Aspect: molecular function
Evidence codes: IDA direct assay; IEA electronic annotation

Genes annotated directly (2):
- SNF2 (SWI/SNF catalytic subunit SNF2): enables, IDA PMID:20126658; IEA
- STH1 (RSC chromatin remodeling complex ATPase subunit STH1): enables, IDA PMID:20126658; IEA

GO term: histone H3K14ac reader activity
A histone reader that recognizes a histone H3 acetylated at lysine 14.
Identifier: GO:0140015
Parent terms: is a histone H3 reader activity
